Organism: Homo sapiens
Source: Enrichr library lncHUB lncRNA Co-Expression
Set type: genes whose expression correlates most with the named gene across public RNA-seq samples
Resource: https://amp.pharm.mssm.edu/lnchub/

Genes (100):
ADAM12, ADAMTS14, ADAMTS2, ADAMTS7, ARK2N, ATP2B1, BDKRB2, BMP1, BTF3L4, CD248, CD44, CDH15, CDK4, CERCAM, CFD, CHRNA1, CNOT2, COL5A1, CPXM1, CTDSP2, DIRC1, DLGAP2, DNAJB4, DPT, DSEL,
DYRK2, EBF2, EBF3, EDIL3, EEF1AKMT3, EXOC1L, FBXL13, FBXO31, FIBCD1, FJX1, FKBP7, FRS2, GDF5, GDF5-AS1, GFPT2, GLI1, GLT8D2, GPX7, GRIP1, GTF2H1, HOXC6, ISLR, ITGA5, KCNMB4, KCTD10,
KRTAP9-1, LAMA2, LAMA4, LHX4, LINC02881, LOXL1, LRRC17, MAP1LC3C, MARCHF9, MDM2, MEDAG, METTL1, MPP4, MYF5, MYO1H, MYOD1, MYSM1, OMA1, OR2Y1, OR4F17, OR4F4, OR4F5, OR6C74, OR6C76, OS9,
P4HA2, PIWIL3, PLXDC1, POPDC1, PRPF38A, PTPRQ, PYGM, SBK2, SPACA5, SPACA5B, SPAG17, SRPX, TAAR8, TACR3, TBC1D15, TCF21, THAP2, TRIM44, TSFM, TSPAN31, UBE3B, VASH2, VEZT, YEATS4, ZNF668

Set: LINC02425
